Organism: Bos taurus
Source: Gene Ontology annotations
Aspect: biological process
Evidence codes: IDA direct assay; IEA electronic annotation; ISS sequence or structural similarity

Genes annotated directly (4):
- GPR183 (G protein-coupled receptor 183): involved in, ISS; IEA
- HMGB1 (high mobility group box 1): involved in, IDA PMID:16966386
- TRPM2 (transient receptor potential cation channel subfamily M member 2): involved in, IEA
- TRPM4 (transient receptor potential cation channel subfamily M member 4): involved in, IEA

GO term: dendritic cell chemotaxis
The movement of a dendritic cell in response to an external stimulus.
Identifier: GO:0002407
Parent terms: is a leukocyte chemotaxis; is a dendritic cell migration
